Organism: Bos taurus
Source: Gene Ontology annotations
Aspect: biological process
Evidence codes: IEA electronic annotation

Genes annotated directly (1):
- OLIG2 (oligodendrocyte transcription factor 2): involved in, IEA

GO term: oligodendrocyte cell fate specification
The process in which a cell becomes capable of differentiating autonomously into an oligodendrocyte in an environment that is neutral with respect to the developmental pathway. Upon specification, the cell fate can be reversed.
Identifier: GO:0021778
Parent terms: is a glial cell fate specification; part of oligodendrocyte cell fate commitment
